Disease: gnathodiaphyseal dysplasia
Species: Xenopus tropicalis
Database: Alliance of Genome Resources disease annotations
Description: An osteochondrodysplasia characterized by cementoosseous lesions of the jawbones, bone fragility, bowing/cortical thickening of tubular bones, and diaphyseal sclerosis of long bones that has material basis in heterozygous mutation in the ANO5 gene on chromosome 11p14.3.
Identifier: DOID:0111533
Synonyms: GDD; gnathodiaphyseal sclerosis; Levin syndrome 2; osteogenesis imperfecta, Levin type; osteogenesis imperfecta with unusual skeletal lesions
Parent terms: is a autosomal dominant disease; is a osteogenesis imperfecta; is a Jaw Abnormalities
Evidence codes: IEA electronic annotation

Associated genes (1):
- ano5 (anoctamin 5): implicated via orthology, IEA based on ANO5 (Hsa), Ano5 (Mmu)
